Organism: Schizosaccharomyces pombe
Source: Gene Ontology annotations
Aspect: cellular component
Evidence codes: IBA biological aspect of ancestor; IEA electronic annotation; ISO sequence orthology

Genes annotated directly (4):
- sen15: part of, IEA; IBA
- sen2: part of, IEA; IBA
- sen34: part of, IEA; ISO; IBA
- sen54: part of, IBA

GO term: tRNA-intron endonuclease complex
A protein complex that catalyzes the endonucleolytic cleavage of pre-tRNA, producing 5'-hydroxyl and 2',3'-cyclic phosphate termini, and specifically removing the intron.
Identifier: GO:0000214
Synonyms: SEN complex; tRNA splicing endonuclease complex
Parent terms: is a nuclear protein-containing complex; is a endoribonuclease complex
